GO term: vitamin D 25-hydroxylase activity
Species: Homo sapiens
Database: Gene Ontology annotations
Description: Catalysis of the reaction: calciol (vitamin D3) + reduced [NADPH--hemoprotein reductase] + O2 = calcidiol + oxidized [NADPH--hemoprotein reductase] + H2O + H+.
Identifier: GO:0030343
Synonyms: cholecalciferol 25-hydroxylase activity; vitamin D3 25-hydroxylase activity
Parent terms: is a steroid hydroxylase activity
Aspect: molecular function
Evidence codes: EXP inferred from experiment; IBA biological aspect of ancestor; IDA direct assay; IEA electronic annotation; TAS traceable author statement

Genes annotated directly (4):
- CYP3A4 (cytochrome P450 family 3 subfamily A member 4): enables, IDA PMID:15546903
- CYP24A1 (cytochrome P450 family 24 subfamily A member 1): enables, IDA PMID:25727742; IEA
- CYP27A1 (cytochrome P450 family 27 subfamily A member 1): enables, IDA PMID:15465040; IBA
- CYP2R1 (cytochrome P450 family 2 subfamily R member 1): enables, EXP PMID:12867411; IDA PMID:15465040; IDA PMID:18511070; TAS; 2 more
